Gene set: SSB human tf ARCHS4 coexpression
Species: Homo sapiens
Database: Enrichr library ARCHS4 TFs Coexp
Set type: genes whose expression correlates most with the named gene across public RNA-seq samples
Resource: http://amp.pharm.mssm.edu/archs4

Genes (299):
ABCE1 ABHD12B ABRACL ADH5 AK6 ANKRD18CP ATIC ATP5MF ATP5MK ATP5PF BCAT1 BCCIP BEX3 BRIX1 BUB1 C11orf58 C13orf42 CACYBP CBX3 CCDC138 CCNG1 CCT2 CCT6A CCT8 CDC123
CDC25A CDC6 CEBPZ CENPN CENPU CHEK1 CKS1B CKS2 CLSPN CNIH4 CNMD COA4 COX16 CRIPTO CRIPTO3 CSE1L DCAF13 DCPH1 DDX18 DDX21 DEK DENR DEPDC1B DHFR DLGAP5
DNAJC19 DNAJC2 DNAJC8 DNMT3B DPM1 DPPA4 DPY30 EEF1E1 EIF1AX EIF3CL EIF3M EIF4E EIF5B ENY2 ERVMER34-1 ESF1 EXOSC3 EXOSC8 EXOSC9 EXTL2 FKBP3 FZD7 G3BP1 GART GCSH
GGCT GINS1 GINS2 GLRX3 GMNN GPATCH4 GTF3C6 GTPBP4 GULP1 H2AZ1 HAT1 HAUS1 HDAC2 HDDC2 HELLS HHLA1 HMGB1 HMGB3 HMGN3 HMMR HNRNPA1 HNRNPA2B1 HNRNPA3P6 HNRNPD HNRNPM
HNRNPR HSP90AB1 HSPD1 HSPE1 IDH1 IGF2BP1 ILF2 JADE1 KIF20B KNOP1 L1TD1 LARP7 LDHB LIN28A LSM12 LSM3 LSM5 LSM6 LTV1 LYAR MAD2L1 MAGOH MAGOHB MAK16 METAP2
METTL5 MGST1 MIS18A MND1 MPHOSPH10 MPHOSPH6 MRPL13 MRPL20 MRPL3 MRPL32 MRPL39 MRPL50 MRPL51 MRPS18C MRPS21 MRPS9 MSH2 MSH6 MT-CO2 NAA15 NAE1 NANOG NAP1L1 NAP1L1P1 NASP
NDUFAF2 NDUFAF4 NDUFB4 NDUFB6 NDUFC1 NDUFS5 NIFK NIP7 NKX1-2 NLGN4X NME1 NOC3L NOP10 NOP58 NR6A1 NUCLEOLIN NUDCD1 NUDT15 NUP37 ORC1 OSTC PA2G4 PAICS PAK1IP1 PARP1
PARPBP PCLAF PDCD5 PFDN4 PHC1 POLR3G POMP PPAT PPIL1 PRDX1 PRDX3 PRPF40A PSAT1 PSIP1 PSMA2 PSMA3 PSMA4 PSMB2 PSMB5 PSMB6 PSMD12 PSMD14 PSMD7 PTGES3 PTMA
PUM3 PUS7 RAD51AP1 RAN RBIS RBPMS2 RBX1 RFC3 RFC4 RP11-240B13.2 RP4-613B23.5 RPA3 RPF2 RPL22L1 RPL39L RPP30 RRAS2 RRP15 RSL1D1 RSL24D1 RTRAF SAAL1 SALL4 SARNP SEC11A
SEM1 SEMA6A SEPHS1 SERBP1 SET SF3A3 SF3B6 SGO1 SINHCAF SKA3 SLC16A1 SLC25A13 SLC7A3 SLIRP SMARCC1 SMC3 SNRPA1 SNRPB2 SNRPC SNRPD1 SNRPD2 SNRPD3 SNRPE SNRPF SNRPG
SPDL1 SRP9 SRRM1 SRSF10 SRSF3 SSBP1 SUB1 SUMO1 SUMO2 SUPT16H SYNCRIP TAF9 TARS1 TATDN1 TBCA TCEAL8 TCEAL9 TERF1 TIMCC TIMM10 TIMM17A TIMM8A TIPIN TMA7 TMEM258
TMEM97 TMX1 TOMM5 TPRKB TRIM71 TRMT10C TXNDC17 U2SURP UBE2N UBE2T UBE2V2 UGP2 UQCRH USP44 VASH2 VRK1 VRTN WDHD1 WDR12 WDR43 XRCC5 ZFP42 ZIC2 ZWINT
